Organism: Homo sapiens
Source: Alliance of Genome Resources disease annotations
Evidence codes: IAGP association of genotype and phenotype

Associated genes (1):
- ABHD16A (abhydrolase domain containing 16A, phospholipase): implicated, IAGP

Disease: hereditary spastic paraplegia 86
A hereditary spastic paraplegia characterized by early childhood onset of global developmental delay and early-onset progressive spasticity mainly affecting the lower limbs but also affecting the upper lmbs that has material basis in homozygous or compound heterozygous mutation in the ABHD16A gene on chromosome 6p21.33.
Identifier: DOID:0112342
Synonyms: spastic paraplegia 86 autosomal recessive; SPG86
Parent terms: is a autosomal recessive disease; is a hereditary spastic paraplegia
